Organism: Mus musculus
Source: Alliance of Genome Resources disease annotations
Evidence codes: IEA electronic annotation

Associated genes (1):
- St3gal5 (ST3 beta-galactoside alpha-2,3-sialyltransferase 5): implicated via orthology, IEA based on ST3GAL5 (Hsa)

Disease: salt and pepper syndrome
A syndrome characterized by severe intellectual disability, epilepsy, scoliosis, choreoathetosis, dysmorphic facial features and altered dermal pigmentation that has material basis in homozygous or compound heterozygous mutation in the SIAT9 gene on chromosome 2p11.2.
Identifier: DOID:0060470
Synonyms: Amish infantile epilepsy syndrome; GM3 Synthase Deficiency; INFANTILE EPILEPSY SYNDROME; infantile-onset symptomatic epilepsy syndrome; salt & pepper syndrome; SALT AND PEPPER DEVELOPMENTAL REGRESSION SYNDROME
Parent terms: is a autosomal recessive disease; is a epilepsy; is a syndrome
